GO term: scavenger receptor activity
Species: Bos taurus
Database: Gene Ontology annotations
Description: Combining with any modified low-density lipoprotein (LDL) or other polyanionic ligand and delivering the ligand into the cell via endocytosis. Ligands include acetylated and oxidized LDL, Gram-positive and Gram-negative bacteria, apoptotic cells, amyloid-beta fibrils, and advanced glycation end products (AGEs).
Identifier: GO:0005044
Parent terms: is a cargo receptor activity
Aspect: molecular function
Evidence codes: IBA biological aspect of ancestor; IEA electronic annotation

Genes annotated directly (1):
- SSC5D (scavenger receptor cysteine rich family member with 5 domains): enables, IBA; IEA

Genes annotated directly: enables, IBA (11):
CD163 CD163L1 CD36 E1B813 G3N3C5 LOC101905453 LOC518526 MARCO SCARB1 WC-7 WC1

Genes annotated directly: enables, IEA (12):
- MEGF6 (multiple EGF like domains 6)
- ENDOU (endonuclease, poly(U) specific)
- PRG4 (proteoglycan 4)
- MSR1 (macrophage scavenger receptor 1)
- EGFEM1 (EGF like and EMI domain containing 1)
- STAB2 (stabilin 2)
- ENPP2 (ectonucleotide pyrophosphatase/phosphodiesterase 2)
- ENPP1 (ectonucleotide pyrophosphatase/phosphodiesterase 1)
- ACKR4 (atypical chemokine receptor 4)
- MEGF11 (multiple EGF like domains 11)
- STAB1 (stabilin 1)
- VTN (vitronectin)

Genes annotated directly: enables, IEA; IBA (4):
CXCL16, SCARB2, SCARF1, SCARF2
